PMC9263655-mmc3.xlsx-ZNF436-AS1-Prediction catRAPID ZNF436
Homo sapiens, Enrichr library Rummagene transcription factors

Study: PMC9263655
Set type: gene sets mined from supplementary tables of open-access papers
Resource: https://rummagene.com/

Genes (492):
BLTP3B, FYCO1, LAMC3, PRDM15, CEP162, MROH2B, DCAF11, KDM6B, NWD1, NISCH, APLP2, NUTM2F, PBRM1, GEMIN5, DIP2C, SETD5, ARHGAP35, AKNA, DROSHA, CYB5R5, CTAGE1, ABCC1, IQGAP3, SYNJ2, UGGT1,
SAFB2, SHROOM4, DMRT2, DEPDC5, SPHKAP, ATP1B4, CNTLN, CEBPA, CDC42BPB, FOXD1, HSPA2, WDR7, SLC52A2, SIGLECL1, TECPR2, KIF1B, TSPOAP1, IFT172, ERBIN, NCOA3, ZNF644, SMARCA4, DIP2A, EFCAB5, EIF4G3,
KATNIP, IFT140, AMOTL2, ROCK1, CTTNBP2, EHBP1L1, ZFYVE9, ARID3C, GOLGA3, ABCC5, ZNF335, IGF1R, RERE, DNAJC5, MLEC, PTPRT, CHIC1, HDGF, CD109, TMEM131L, CADPS, ITGAE, ABCA9, GRIN2A, SLC52A1,
CEMIP2, EIF2AK4, ADGB, ANKRD50, SPAG9, KIAA1210, BCORL1, PHLDB1, MIA2, TNR, PPARGC1B, SIGLEC24P, ABCA8, DNMT1, ITSN2, THEMIS, PTPRU, TRAPPC8, HECW2, PIK3C2G, PLB1, DUOX2, AQR, TCOF1, TOP2B,
KIAA0586, FGD5, KDM5A, EHMT2, UBTF, SIGLEC1, ADGRL3, DISP1, KIF27, SLC4A1AP, BAZ1A, SETD1A, ARAP3, RAPGEF2, SCAF11, MET, L3MBTL2, ATP10A, CCDC18, RIMBP3B, SMARCA2, KDM5B, FAM135B, CAMSAP1, VGF,
SYNJ1, CLSPN, SCAPER, PKD2, EFCAB6, ARID4B, PTPRM, WDR97, RIMS1, PABPN1, TRIM52, NLRP1, NUTM2E, LTBP4, KIF14, ALK, NES, TEX14, TIMELESS, XIRP1, ERCC6L2, BLTP3A, CDK13, UBR1, ZC3H13,
GRIN2B, ARMH4, ADAMTS13, NUTM2G, ZNF518A, NKTR, ARHGAP23, ATAD2B, MAGI3, WDR62, TRPM1, PLPPR3, ZNF326, THOC2, CHIC2, FRMPD1, GGT6, PREX2, CTAGE15, CUL7, RUSC2, PRDM2, KIF3B, STAG3, COL17A1,
JPH4, SPATA31E1, PTPN23, ERICH3, RPRD2, RANGAP1, MRC2, AFAP1, DNMBP, SUPT6H, LRRC7, CSRNP3, ESF1, ROCK2, DENND4B, PRG4, ANKLE2, ASXL1, KCNH8, CTAGE6, TXNDC2, ATP10B, SNAPC4, TARBP1, PIK3R4,
ARHGAP31, RAPGEF3, EID1, WASHC2A, SCRIB, KDM5C, DRC8, UNC13B, ADGRL2, CCDC88B, FANCA, MYO15B, ADGRL1, HRC, ABCC2, HMGXB3, NPHP4, MTUS2, SLC26A8, MPHOSPH9, TUT4, POLA1, CTAGE9, WIZ, MLH3,
ADCY10, TIAM1, PCGF6, CASKIN1, MAGI2, PLEKHG1, CARD11, MYT1L, PLCH2, CARMIL2, KIF21A, NCKAP5L, GAPVD1, EIF4G1, CFAP65, KIDINS220, TTBK1, MAP3K4, RGL3, DCAF8L2, PREX1, PDS5B, PCF11, RAPGEF6, C3,
MADD, IQGAP1, TRIM26, PLXNC1, DCAF1, HNRNPUL2, SPATA31D1, DIP2B, PTPRG, SIPA1L2, PIK3C2B, NACAD, CFTR, PZP, CEP164, ARHGAP5, RAD54L2, PEG3, FAM50A, LTK, TUT7, LRRC9, ERCC6, SHANK2, NCOA1,
MED14, YTHDC2, KCNA6, URB2, MROH2A, RIMBP3C, AEBP2, OSCAR, MYOM3, CCNB3, DHX57, BICRA, UGGT2, TBX22, ATP7A, NUTM2B, CC2D2A, MTCL2, LMTK3, CHMP7, MROH1, TET3, NEXMIF, KNDC1, CLTC,
A2M, NUP153, BCAN, NOS1, ZMYM3, TMEM132E, CFDP1, ARHGEF12, RIMBP3, HNRNPM, CFAP74, PRAM1, LRRIQ1, MAP3K1, RPGRIP1L, NUTM2A, POGZ, NRXN1, RSF1, CCDC180, CTAGE4, TDRD9, SIRT1, PPRC1, NEURL4,
CDK11A, SYCP2, MYO5C, MAPKBP1, NUTM2D, CROCC2, NEO1, UNC13A, CEP170B, P3H3, ABCC3, ROBO2, SHROOM2, LAMC1, DAPK1, CPS1, RB1CC1, IQGAP2, MAST1, CCDC141, GLI2, ADAMTS12, FBLN2, CUX1, MYO5B,
STK26, XRN1, CDC42BPA, NEUROD1, ABCF1, DLC1, HFM1, PRX, TRPM2, PRAG1, ARHGEF40, MYOM2, UACA, LMTK2, SUPT5H, KDM2A, TOPBP1, STAC3, NCOA2, FAM135A, CEP170, NPAT, EEA1, GPATCH8, PPP1R15A,
PLEKHH2, CHD2, GCC2, ARHGEF28, TRAK1, AGL, SIN3A, CHGA, RRBP1, ZMYM4, SENP3, RBM33, SETD1B, ABCA5, ABCC9, CCER1, TOP2A, NUP155, CFAP43, CFAP70, VPS8, NPM1, CDK11B, KIF13A, CECR2,
CEP152, MAGI1, EPRS1, NUP160, DHX29, SLIT1, ARAP1, FMN1, FHAD1, RICTOR, FBXO31, KIF15, ASXL2, ADAMTSL3, TRIM41, MYO3A, HECW1, NCAPD3, ARHGEF11, KANK4, ARHGEF5, PLEKHH1, TRO, PPP6R1, BAZ1B,
ABCA6, ACIN1, STRC, PROSER2, ADGRB3, CUX2, ZNF777, MBD5, ZNF608, SHOC1, NAIP, CLASP1, RNF17, DIPK1C, TONSL, STRCP1, GRWD1, CARMIL1, PTCH1, YEATS2, WASHC2C, ABCC8, PLA2R1, FANCD2, WRN,
ZNF142, SETBP1, IQSEC2, RALGAPB, PLEKHD1, CHD1, ABCC10, SKIC3, CAMSAP2, WAPL, TMEM94, CLIP1, SYNM, TNIK, ADGRB1, CERK, KDM5D, INO80, KIF21B, FGD6, POLR1A, POGK, GPRASP1, VWDE, SAMD9L,
BTBD8, KANK1, MSH6, RSPH4A, RAB3GAP2, ADGRF5, PPL, DNAJC5B, LRPPRC, RIMS2, CTAGE8, DCAF8L1, NRXN3, TRH, FHOD3, PTPRK, ZFYVE16
